Organism: Arabidopsis thaliana
Source: AGRIS AtRegNet (part 2 of 4)

DAP-seq targets, PMID 27203113, continued:
AT2G16580, AT2G16620, AT2G16670, AT2G16680, AT2G16690, AT2G16710, AT2G16730, AT2G16750, AT2G16860, AT2G16881, AT2G16895, AT2G16900, AT2G16905, AT2G16940, AT2G16955, AT2G16960, AT2G16980, AT2G16990, AT2G17036, AT2G17050, AT2G17055, AT2G17060, AT2G17110, AT2G17115, AT2G17140,
AT2G17150, AT2G17295, AT2G17300, AT2G17305, AT2G17320, AT2G17460, AT2G17525, AT2G17540, AT2G17723, AT2G17740, AT2G17760, AT2G17830, AT2G17860, AT2G17880, AT2G17920, AT2G17930, AT2G17970, AT2G17990, AT2G18010, AT2G18070, AT2G18090, AT2G18140, AT2G18150, AT2G18162, AT2G18180,
AT2G18193, AT2G18196, AT2G18220, AT2G18323, AT2G18360, AT2G18480, AT2G18490, AT2G18530, AT2G18570, AT2G18580, AT2G18590, AT2G18630, AT2G18750, AT2G18770, AT2G18780, AT2G18876, AT2G18890, AT2G18910, AT2G18920, AT2G18938, AT2G19010, AT2G19060, AT2G19090, AT2G19120, AT2G19130,
AT2G19150, AT2G19160, AT2G19180, AT2G19200, AT2G19210, AT2G19220, AT2G19240, AT2G19290, AT2G19300, AT2G19310, AT2G19360, AT2G19400, AT2G19410, AT2G19420, AT2G19440, AT2G19460, AT2G19530, AT2G19540, AT2G19572, AT2G19582, AT2G19700, AT2G19780, AT2G19796, AT2G19802, AT2G19806,
AT2G19825, AT2G19850, AT2G19930, AT2G19940, AT2G19970, AT2G20030, AT2G20060, AT2G20100, AT2G20142, AT2G20170, AT2G20320, AT2G20330, AT2G20350, AT2G20597, AT2G20613, AT2G20620, AT2G20625, AT2G20650, AT2G20723, AT2G20724, AT2G21045, AT2G21130, AT2G21188, AT2G21190, AT2G21195,
AT2G21210, AT2G21300, AT2G21310, AT2G21340, AT2G21420, AT2G21460, AT2G21480, AT2G21510, AT2G21570, AT2G21640, AT2G21655, AT2G21680, AT2G21690, AT2G21780, AT2G21905, AT2G22050, AT2G22070, AT2G22080, AT2G22160, AT2G22180, AT2G22200, AT2G22210, AT2G22270, AT2G22345, AT2G22426,
AT2G22460, AT2G22482, AT2G22520, AT2G22590, AT2G22600, AT2G22620, AT2G22650, AT2G22690, AT2G22720, AT2G22730, AT2G22750, AT2G22760, AT2G22790, AT2G22795, AT2G22805, AT2G22930, AT2G22941, AT2G23067, AT2G23070, AT2G23142, AT2G23160, AT2G23171, AT2G23300, AT2G23321, AT2G23360,
AT2G23440, AT2G23450, AT2G23520, AT2G23530, AT2G23672, AT2G23680, AT2G23690, AT2G23700, AT2G23710, AT2G23720, AT2G23755, AT2G23780, AT2G23790, AT2G23870, AT2G23950, AT2G23960, AT2G23985, AT2G24030, AT2G24040, AT2G24060, AT2G24110, AT2G24140, AT2G24230, AT2G24240, AT2G24280,
AT2G24285, AT2G24330, AT2G24360, AT2G24420, AT2G24440, AT2G24513, AT2G24545, AT2G24560, AT2G24615, AT2G24617, AT2G24625, AT2G24696, AT2G24700, AT2G24735, AT2G24800, AT2G24810, AT2G24880, AT2G24950, AT2G24960, AT2G24990, AT2G25030, AT2G25070, AT2G25100, AT2G25120, AT2G25185,
AT2G25220, AT2G25280, AT2G25305, AT2G25310, AT2G25312, AT2G25320, AT2G25430, AT2G25460, AT2G25480, AT2G25590, AT2G25605, AT2G25650, AT2G25670, AT2G25690, AT2G25760, AT2G25770, AT2G25780, AT2G25790, AT2G25800, AT2G25910, AT2G25920, AT2G25970, AT2G25975, AT2G26030, AT2G26050,
AT2G26110, AT2G26120, AT2G26230, AT2G26267, AT2G26270, AT2G26340, AT2G26380, AT2G26390, AT2G26440, AT2G26450, AT2G26470, AT2G26500, AT2G26520, AT2G26600, AT2G26620, AT2G26680, AT2G26692, AT2G26695, AT2G26720, AT2G26730, AT2G26790, AT2G26800, AT2G26860, AT2G26882, AT2G26940,
AT2G27060, AT2G27080, AT2G27090, AT2G27130, AT2G27140, AT2G27160, AT2G27180, AT2G27228, AT2G27229, AT2G27240, AT2G27270, AT2G27280, AT2G27310, AT2G27315, AT2G27320, AT2G27340, AT2G27402, AT2G27420, AT2G27440, AT2G27460, AT2G27480, AT2G27500, AT2G27505, AT2G27610, AT2G27650,
AT2G27680, AT2G27710, AT2G27730, AT2G27750, AT2G27775, AT2G27790, AT2G27850, AT2G27870, AT2G27935, AT2G27950, AT2G27980, AT2G28080, AT2G28085, AT2G28120, AT2G28140, AT2G28150, AT2G28310, AT2G28315, AT2G28320, AT2G28330, AT2G28360, AT2G28401, AT2G28410, AT2G28460, AT2G28480,
AT2G28507, AT2G28510, AT2G28540, AT2G28570, AT2G28580, AT2G28590, AT2G28625, AT2G28660, AT2G28690, AT2G28710, AT2G28720, AT2G28750, AT2G28770, AT2G28780, AT2G28790, AT2G28810, AT2G28870, AT2G28920, AT2G29010, AT2G29250, AT2G29510, AT2G29660, AT2G29800, AT2G29810, AT2G29860,
AT2G29920, AT2G29970, AT2G29995, AT2G30020, AT2G30050, AT2G30060, AT2G30090, AT2G30115, AT2G30160, AT2G30220, AT2G30310, AT2G30320, AT2G30362, AT2G30380, AT2G30450, AT2G30460, AT2G30540, AT2G30620, AT2G30650, AT2G30660, AT2G30670, AT2G30690, AT2G30700, AT2G30710, AT2G30740,
AT2G30780, AT2G30820, AT2G30830, AT2G30890, AT2G30933, AT2G30940, AT2G30942, AT2G30960, AT2G30984, AT2G31050, AT2G31080, AT2G31140, AT2G31141, AT2G31210, AT2G31215, AT2G31271, AT2G31290, AT2G31390, AT2G31490, AT2G31520, AT2G31540, AT2G31620, AT2G31625, AT2G31810, AT2G31820,
AT2G31850, AT2G31920, AT2G31930, AT2G31940, AT2G31990, AT2G32000, AT2G32020, AT2G32110, AT2G32190, AT2G32210, AT2G32240, AT2G32275, AT2G32280, AT2G32295, AT2G32310, AT2G32320, AT2G32340, AT2G32450, AT2G32470, AT2G32487, AT2G32520, AT2G32710, AT2G32785, AT2G32788, AT2G32795,
AT2G32820, AT2G32850, AT2G32885, AT2G32910, AT2G32970, AT2G33160, AT2G33170, AT2G33200, AT2G33320, AT2G33360, AT2G33400, AT2G33435, AT2G33490, AT2G33509, AT2G33510, AT2G33520, AT2G33620, AT2G33707, AT2G33796, AT2G34000, AT2G34020, AT2G34080, AT2G34110, AT2G34123, AT2G34140,
AT2G34150, AT2G34186, AT2G34190, AT2G34200, AT2G34238, AT2G34290, AT2G34320, AT2G34340, AT2G34360, AT2G34380, AT2G34510, AT2G34530, AT2G34585, AT2G34590, AT2G34655, AT2G34670, AT2G34730, AT2G34740, AT2G34800, AT2G34890, AT2G34950, AT2G35070, AT2G35155, AT2G35170, AT2G35200,
AT2G35250, AT2G35280, AT2G35360, AT2G35570, AT2G35580, AT2G35613, AT2G35680, AT2G35730, AT2G35738, AT2G35820, AT2G35850, AT2G35880, AT2G35970, AT2G36090, AT2G36110, AT2G36200, AT2G36290, AT2G36320, AT2G36340, AT2G36355, AT2G36402, AT2G36410, AT2G36430, AT2G36440, AT2G36470,
AT2G36485, AT2G36520, AT2G36550, AT2G36570, AT2G36630, AT2G36650, AT2G36670, AT2G36690, AT2G36710, AT2G36724, AT2G36730, AT2G36835, AT2G36916, AT2G36950, AT2G36970, AT2G37030, AT2G37050, AT2G37100, AT2G37130, AT2G37160, AT2G37195, AT2G37200, AT2G37220, AT2G37290, AT2G37370,
AT2G37420, AT2G37435, AT2G37440, AT2G37470, AT2G37478, AT2G37480, AT2G37520, AT2G37540, AT2G37600, AT2G37870, AT2G37880, AT2G37900, AT2G37910, AT2G37950, AT2G37975, AT2G38070, AT2G38090, AT2G38150, AT2G38160, AT2G38180, AT2G38240, AT2G38250, AT2G38255, AT2G38260, AT2G38370,
AT2G38410, AT2G38510, AT2G38610, AT2G38630, AT2G38680, AT2G38710, AT2G38830, AT2G38920, AT2G38950, AT2G38970, AT2G38995, AT2G39000, AT2G39130, AT2G39210, AT2G39300, AT2G39360, AT2G39420, AT2G39500, AT2G39560, AT2G39710, AT2G39782, AT2G39795, AT2G39851, AT2G39860, AT2G39870,
AT2G39910, AT2G39950, AT2G39980, AT2G40004, AT2G40008, AT2G40020, AT2G40050, AT2G40070, AT2G40081, AT2G40110, AT2G40116, AT2G40120, AT2G40130, AT2G40200, AT2G40230, AT2G40233, AT2G40240, AT2G40260, AT2G40290, AT2G40360, AT2G40390, AT2G40420, AT2G40440, AT2G40480, AT2G40520,
AT2G40560, AT2G40620, AT2G40640, AT2G40710, AT2G40720, AT2G40765, AT2G40770, AT2G40820, AT2G40910, AT2G40925, AT2G40980, AT2G40990, AT2G41050, AT2G41130, AT2G41170, AT2G41225, AT2G41231, AT2G41250, AT2G41330, AT2G41380, AT2G41440, AT2G41445, AT2G41450, AT2G41480, AT2G41550,
AT2G41590, AT2G41600, AT2G41620, AT2G41705, AT2G41710, AT2G41730, AT2G41745, AT2G41800, AT2G41810, AT2G41820, AT2G41830, AT2G41835, AT2G41890, AT2G41905, AT2G41910, AT2G41920, AT2G41960, AT2G41980, AT2G42005, AT2G42030, AT2G42040, AT2G42100, AT2G42300, AT2G42310, AT2G42320,
AT2G42330, AT2G42360, AT2G42460, AT2G42470, AT2G42480, AT2G42550, AT2G42835, AT2G42970, AT2G42990, AT2G43090, AT2G43120, AT2G43140, AT2G43141, AT2G43150, AT2G43230, AT2G43235, AT2G43320, AT2G43340, AT2G43371, AT2G43500, AT2G43610, AT2G43660, AT2G43740, AT2G43795, AT2G43800,
AT2G43871, AT2G43880, AT2G43945, AT2G44000, AT2G44070, AT2G44120, AT2G44130, AT2G44210, AT2G44250, AT2G44280, AT2G44290, AT2G44360, AT2G44430, AT2G44581, AT2G44660, AT2G44670, AT2G44760, AT2G44798, AT2G44800, AT2G44820, AT2G44830, AT2G44920, AT2G44930, AT2G44940, AT2G44970,
AT2G45126, AT2G45220, AT2G45300, AT2G45340, AT2G45360, AT2G45460, AT2G45540, AT2G45590, AT2G45630, AT2G45670, AT2G45720, AT2G46100, AT2G46200, AT2G46250, AT2G46375, AT2G46380, AT2G46572, AT2G46580, AT2G46600, AT2G46630, AT2G46640, AT2G46690, AT2G46780, AT2G46787, AT2G46890,
AT2G46900, AT2G47020, AT2G47150, AT2G47250, AT2G47280, AT2G47310, AT2G47390, AT2G47440, AT2G47500, AT2G47560, AT2G47570, AT2G47740, AT2G47780, AT2G47890, AT2G47960, AT2G48020, AT2G48030, AT2G48075, AT2G48080, AT2G48160, AT3G01175, AT3G01270, AT3G01310, AT3G01325, AT3G01350,
AT3G01430, AT3G01472, AT3G01660, AT3G01690, AT3G01710, AT3G01750, AT3G01790, AT3G01810, AT3G01860, AT3G01930, AT3G01961, AT3G02010, AT3G02060, AT3G02070, AT3G02080, AT3G02120, AT3G02220, AT3G02242, AT3G02250, AT3G02290, AT3G02300, AT3G02340, AT3G02370, AT3G02390, AT3G02480,
AT3G02490, AT3G02500, AT3G02610, AT3G02620, AT3G02700, AT3G02750, AT3G02770, AT3G02880, AT3G02910, AT3G03020, AT3G03150, AT3G03240, AT3G03270, AT3G03290, AT3G03341, AT3G03440, AT3G03460, AT3G03510, AT3G03550, AT3G03560, AT3G03670, AT3G03700, AT3G03726, AT3G03770, AT3G03776,
AT3G03790, AT3G03855, AT3G03880, AT3G03930, AT3G03940, AT3G04020, AT3G04040, AT3G04050, AT3G04250, AT3G04445, AT3G04470, AT3G04490, AT3G04545, AT3G04550, AT3G04590, AT3G04721, AT3G04850, AT3G04860, AT3G04903, AT3G04920, AT3G04960, AT3G04970, AT3G05050, AT3G05110, AT3G05155,
AT3G05160, AT3G05165, AT3G05193, AT3G05220, AT3G05230, AT3G05320, AT3G05327, AT3G05340, AT3G05500, AT3G05540, AT3G05570, AT3G05620, AT3G05640, AT3G05675, AT3G05725, AT3G05858, AT3G05900, AT3G05910, AT3G05936, AT3G05937, AT3G05940, AT3G05975, AT3G05980, AT3G06019, AT3G06035,
AT3G06070, AT3G06090, AT3G06125, AT3G06130, AT3G06160, AT3G06200, AT3G06270, AT3G06280, AT3G06330, AT3G06340, AT3G06410, AT3G06435, AT3G06450, AT3G06520, AT3G06545, AT3G06590, AT3G06620, AT3G06750, AT3G06770, AT3G06778, AT3G06840, AT3G06890, AT3G06962, AT3G06995, AT3G07010,
AT3G07090, AT3G07120, AT3G07180, AT3G07210, AT3G07250, AT3G07260, AT3G07270, AT3G07274, AT3G07280, AT3G07290, AT3G07300, AT3G07310, AT3G07320, AT3G07340, AT3G07380, AT3G07500, AT3G07510, AT3G07540, AT3G07568, AT3G07720, AT3G07760, AT3G07810, AT3G07870, AT3G07890, AT3G07920,
AT3G07950, AT3G08030, AT3G08490, AT3G08600, AT3G08620, AT3G08660, AT3G08670, AT3G08820, AT3G09010, AT3G09032, AT3G09040, AT3G09080, AT3G09140, AT3G09160, AT3G09360, AT3G09375, AT3G09380, AT3G09430, AT3G09440, AT3G09505, AT3G09850, AT3G09975, AT3G09980, AT3G10015, AT3G10040,
AT3G10116, AT3G10120, AT3G10130, AT3G10180, AT3G10260, AT3G10330, AT3G10350, AT3G10460, AT3G10470, AT3G10526, AT3G10585, AT3G10610, AT3G10750, AT3G10760, AT3G10790, AT3G10880, AT3G10915, AT3G10930, AT3G10970, AT3G10986, AT3G11130, AT3G11210, AT3G11230, AT3G11250, AT3G11280,
AT3G11310, AT3G11402, AT3G11420, AT3G11490, AT3G11500, AT3G11560, AT3G11580, AT3G11600, AT3G11640, AT3G11673, AT3G11680, AT3G11760, AT3G11773, AT3G11850, AT3G11860, AT3G11880, AT3G11930, AT3G11960, AT3G11964, AT3G12020, AT3G12040, AT3G12180, AT3G12320, AT3G12545, AT3G12730,
AT3G12835, AT3G12840, AT3G12880, AT3G12900, AT3G12910, AT3G12915, AT3G12950, AT3G12981, AT3G13000, AT3G13010, AT3G13062, AT3G13190, AT3G13225, AT3G13250, AT3G13275, AT3G13310, AT3G13480, AT3G13500, AT3G13560, AT3G13594, AT3G13610, AT3G13624, AT3G13630, AT3G13650, AT3G13660,
AT3G13662, AT3G13670, AT3G13740, AT3G13770, AT3G13800, AT3G13820, AT3G13898, AT3G13910, AT3G13950, AT3G13980, AT3G13990, AT3G14100, AT3G14120, AT3G14170, AT3G14172, AT3G14200, AT3G14205, AT3G14240, AT3G14260, AT3G14320, AT3G14360, AT3G14395, AT3G14410, AT3G14430, AT3G14431,
AT3G14480, AT3G14517, AT3G14580, AT3G14595, AT3G14780, AT3G14820, AT3G14830, AT3G14840, AT3G14860, AT3G14870, AT3G14880, AT3G14890, AT3G14970, AT3G15010, AT3G15040, AT3G15120, AT3G15250, AT3G15260, AT3G15300, AT3G15330, AT3G15357, AT3G15380, AT3G15420, AT3G15430, AT3G15470,
AT3G15480, AT3G15518, AT3G15530, AT3G15578, AT3G15610, AT3G15630, AT3G15650, AT3G15670, AT3G15680, AT3G15690, AT3G15720, AT3G15740, AT3G15800, AT3G15870, AT3G15890, AT3G15935, AT3G15980, AT3G16060, AT3G16070, AT3G16180, AT3G16190, AT3G16210, AT3G16220, AT3G16230, AT3G16280,
AT3G16330, AT3G16350, AT3G16510, AT3G16530, AT3G16560, AT3G16565, AT3G16580, AT3G16650, AT3G16660, AT3G16750, AT3G16780, AT3G16800, AT3G16851, AT3G16880, AT3G16940, AT3G17080, AT3G17100, AT3G17110, AT3G17120, AT3G17155, AT3G17190, AT3G17261, AT3G17265, AT3G17270, AT3G17340,
AT3G17350, AT3G17380, AT3G17490, AT3G17500, AT3G17560, AT3G17570, AT3G17580, AT3G17740, AT3G17750, AT3G17800, AT3G17830, AT3G17845, AT3G17850, AT3G17940, AT3G17950, AT3G18020, AT3G18050, AT3G18180, AT3G18280, AT3G18450, AT3G18470, AT3G18500, AT3G18510, AT3G18640, AT3G18700,
AT3G18773, AT3G18777, AT3G18779, AT3G18870, AT3G18930, AT3G18940, AT3G18950, AT3G19030, AT3G19035, AT3G19055, AT3G19100, AT3G19230, AT3G19274, AT3G19330, AT3G19390, AT3G19460, AT3G19508, AT3G19530, AT3G19540, AT3G19550, AT3G19663, AT3G19790, AT3G19890, AT3G20015, AT3G20030,
AT3G20200, AT3G20260, AT3G20360, AT3G20380, AT3G20541, AT3G20557, AT3G20610, AT3G20640, AT3G20650, AT3G20730, AT3G20800, AT3G20898, AT3G20930, AT3G21040, AT3G21080, AT3G21100, AT3G21130, AT3G21140, AT3G21215, AT3G21320, AT3G21330, AT3G21338, AT3G21390, AT3G21410, AT3G21460,
AT3G21480, AT3G21481, AT3G21540, AT3G21570, AT3G21610, AT3G21620, AT3G21680, AT3G21690, AT3G21710, AT3G21770, AT3G21810, AT3G21933, AT3G21950, AT3G22022, AT3G22040, AT3G22070, AT3G22080, AT3G22100, AT3G22104, AT3G22136, AT3G22160, AT3G22220, AT3G22232, AT3G22240, AT3G22260,
AT3G22410, AT3G22415, AT3G22421, AT3G22490, AT3G22520, AT3G22530, AT3G22540, AT3G22550, AT3G22570, AT3G22580, AT3G22620, AT3G22723, AT3G22800, AT3G22810, AT3G22870, AT3G22910, AT3G22940, AT3G22961, AT3G22968, AT3G22970, AT3G23040, AT3G23145, AT3G23160, AT3G23172, AT3G23175,
AT3G23190, AT3G23200, AT3G23300, AT3G23310, AT3G23390, AT3G23420, AT3G23470, AT3G23510, AT3G23530, AT3G23605, AT3G23633, AT3G23690, AT3G23700, AT3G23760, AT3G23870, AT3G23930, AT3G23960, AT3G23970, AT3G24110, AT3G24130, AT3G24150, AT3G24180, AT3G24210, AT3G24240, AT3G24360,
AT3G24420, AT3G24460, AT3G24465, AT3G24480, AT3G24490, AT3G24518, AT3G24535, AT3G24610, AT3G24640, AT3G24670, AT3G24690, AT3G24700, AT3G24710, AT3G24760, AT3G24780, AT3G24790, AT3G24929, AT3G25030, AT3G25090, AT3G25130, AT3G25150, AT3G25190, AT3G25200, AT3G25233, AT3G25290,
AT3G25450, AT3G25470, AT3G25590, AT3G25597, AT3G25610, AT3G25630, AT3G25640, AT3G25660, AT3G25670, AT3G25700, AT3G25719, AT3G25720, AT3G25725, AT3G25727, AT3G25750, AT3G25850, AT3G25870, AT3G25910, AT3G25990, AT3G26000, AT3G26020, AT3G26140, AT3G26265, AT3G26380, AT3G26430,
AT3G26460, AT3G26470, AT3G26511, AT3G26539, AT3G26561, AT3G26590, AT3G26610, AT3G26612, AT3G26700, AT3G26742, AT3G26750, AT3G26760, AT3G26800, AT3G26820, AT3G26872, AT3G26880, AT3G26890, AT3G26910, AT3G26950, AT3G27027, AT3G27040, AT3G27050, AT3G27090, AT3G27100, AT3G27150,
AT3G27210, AT3G27220, AT3G27250, AT3G27290, AT3G27320, AT3G27325, AT3G27330, AT3G27350, AT3G27360, AT3G27390, AT3G27400, AT3G27410, AT3G27480, AT3G27540, AT3G27550, AT3G27570, AT3G27590, AT3G27700, AT3G27800, AT3G27809, AT3G27883, AT3G27886, AT3G27900, AT3G27950, AT3G27968,
AT3G27980, AT3G28005, AT3G28010, AT3G28040, AT3G28140, AT3G28155, AT3G28157, AT3G28243, AT3G28270, AT3G28280, AT3G28295, AT3G28310, AT3G28320, AT3G28330, AT3G28350, AT3G28430, AT3G28450, AT3G28540, AT3G28550, AT3G28580, AT3G28600, AT3G28610, AT3G28611, AT3G28620, AT3G28650,
AT3G28680, AT3G28685, AT3G28690, AT3G28695, AT3G28700, AT3G28705, AT3G28710, AT3G28715, AT3G28770, AT3G28780, AT3G28790, AT3G28800, AT3G28820, AT3G28840, AT3G28850, AT3G28855, AT3G28918, AT3G28923, AT3G28925, AT3G28940, AT3G28955, AT3G28980, AT3G28985, AT3G29034, AT3G29050,
AT3G29075, AT3G29077, AT3G29078, AT3G29105, AT3G29110, AT3G29120, AT3G29130, AT3G29187, AT3G29220, AT3G29255, AT3G29260, AT3G29265, AT3G29270, AT3G29300, AT3G29420, AT3G29430, AT3G29431, AT3G29440, AT3G29460, AT3G29470, AT3G29510, AT3G29572, AT3G29577, AT3G29595, AT3G29618,
AT3G29620, AT3G29633, AT3G29634, AT3G29638, AT3G29639, AT3G29650, AT3G29680, AT3G29690, AT3G29769, AT3G29771, AT3G29773, AT3G29774, AT3G29792, AT3G29796, AT3G29797, AT3G29800, AT3G29820, AT3G29830, AT3G30110, AT3G30147, AT3G30150, AT3G30170, AT3G30187, AT3G30211, AT3G30212,
AT3G30214, AT3G30220, AT3G30230, AT3G30247, AT3G30250, AT3G30280, AT3G30335, AT3G30345, AT3G30390, AT3G30391, AT3G30393, AT3G30400, AT3G30410, AT3G30416, AT3G30455, AT3G30456, AT3G30510, AT3G30580, AT3G30582, AT3G30685, AT3G30690, AT3G30700, AT3G30703, AT3G30705, AT3G30708,
AT3G30724, AT3G30763, AT3G30778, AT3G30780, AT3G30803, AT3G30819, AT3G30831, AT3G30837, AT3G30841, AT3G30867, AT3G31310, AT3G31365, AT3G31367, AT3G31370, AT3G31420, AT3G31440, AT3G31450, AT3G31460, AT3G31810, AT3G31915, AT3G31960, AT3G32023, AT3G32035, AT3G32036, AT3G32040,
AT3G32047, AT3G32052, AT3G32115, AT3G32130, AT3G32160, AT3G32180, AT3G32360, AT3G32387, AT3G32389, AT3G32400, AT3G32475, AT3G32894, AT3G32904, AT3G32914, AT3G32917, AT3G32925, AT3G32940, AT3G32980, AT3G33005, AT3G33055, AT3G33058, AT3G33076, AT3G33080, AT3G33151, AT3G33163,
AT3G33172, AT3G33187, AT3G33293, AT3G33565, AT3G33572, AT3G39230, AT3G41761, AT3G41979, AT3G42090, AT3G42130, AT3G42140, AT3G42148, AT3G42160, AT3G42178, AT3G42190, AT3G42203, AT3G42240, AT3G42251, AT3G42255, AT3G42280, AT3G42316, AT3G42320, AT3G42390, AT3G42542, AT3G42553,
AT3G42570, AT3G42590, AT3G42646, AT3G42712, AT3G42717, AT3G42792, AT3G42796, AT3G42806, AT3G42830, AT3G42850, AT3G42940, AT3G42990, AT3G43095, AT3G43123, AT3G43128, AT3G43150, AT3G43170, AT3G43220, AT3G43352, AT3G43358, AT3G43402, AT3G43431, AT3G43432, AT3G43442, AT3G43450,
AT3G43470, AT3G43490, AT3G43500, AT3G43521, AT3G43546, AT3G43550, AT3G43571, AT3G43572, AT3G43573, AT3G43575, AT3G43610, AT3G43620, AT3G43623, AT3G43635, AT3G43670, AT3G43690, AT3G43710, AT3G43715, AT3G43722, AT3G43730, AT3G43740, AT3G43750, AT3G43780, AT3G43826, AT3G43832,
AT3G43833, AT3G43850, AT3G43870, AT3G43880, AT3G43900, AT3G43960, AT3G43980, AT3G43990, AT3G44006, AT3G44080, AT3G44090, AT3G44091, AT3G44093, AT3G44150, AT3G44160, AT3G44171, AT3G44220, AT3G44230, AT3G44245, AT3G44274, AT3G44280, AT3G44330, AT3G44370, AT3G44400, AT3G44410,
AT3G44440, AT3G44450, AT3G44590, AT3G44605, AT3G44610, AT3G44630, AT3G44690, AT3G44704, AT3G44717, AT3G44783, AT3G44800, AT3G44810, AT3G44820, AT3G44830, AT3G44840, AT3G44935, AT3G44940, AT3G44950, AT3G44955, AT3G44960, AT3G44970, AT3G44980, AT3G45070, AT3G45080, AT3G45090,
AT3G45120, AT3G45160, AT3G45190, AT3G45210, AT3G45230, AT3G45248, AT3G45252, AT3G45256, AT3G45275, AT3G45285, AT3G45390, AT3G45400, AT3G45430, AT3G45460, AT3G45480, AT3G45490, AT3G45540, AT3G45550, AT3G45555, AT3G45630, AT3G45673, AT3G45720, AT3G45810, AT3G45851, AT3G45990,
AT3G46086, AT3G46110, AT3G46186, AT3G46190, AT3G46240, AT3G46270, AT3G46280, AT3G46300, AT3G46310, AT3G46340, AT3G46360, AT3G46420, AT3G46470, AT3G46480, AT3G46570, AT3G46585, AT3G46690, AT3G46700, AT3G46720, AT3G46730, AT3G46800, AT3G46810, AT3G46860, AT3G46875, AT3G46990,
AT3G47030, AT3G47050, AT3G47070, AT3G47120, AT3G47130, AT3G47140, AT3G47160, AT3G47200, AT3G47210, AT3G47250, AT3G47342, AT3G47370, AT3G47400, AT3G47490, AT3G47510, AT3G47570, AT3G47610, AT3G47800, AT3G47890, AT3G47965, AT3G48030, AT3G48060, AT3G48180, AT3G48185, AT3G48208,
AT3G48209, AT3G48230, AT3G48235, AT3G48344, AT3G48370, AT3G48380, AT3G48410, AT3G48420, AT3G48440, AT3G48480, AT3G48510, AT3G48515, AT3G48550, AT3G48570, AT3G48710, AT3G48840, AT3G48940, AT3G48980, AT3G49060, AT3G49100, AT3G49115, AT3G49140, AT3G49142, AT3G49150, AT3G49210,
AT3G49220, AT3G49230, AT3G49300, AT3G49307, AT3G49350, AT3G49400, AT3G49450, AT3G49480, AT3G49520, AT3G49610, AT3G49640, AT3G49650, AT3G49710, AT3G49720, AT3G49790, AT3G49800, AT3G49810, AT3G49832, AT3G49930, AT3G49950, AT3G50020, AT3G50040, AT3G50123, AT3G50180, AT3G50200,
AT3G50301, AT3G50337, AT3G50350, AT3G50376, AT3G50380, AT3G50400, AT3G50505, AT3G50520, AT3G50560, AT3G50610, AT3G50620, AT3G50640, AT3G50651, AT3G50665, AT3G50695, AT3G50720, AT3G50780, AT3G50800, AT3G50808, AT3G50810, AT3G50840, AT3G50880, AT3G50910, AT3G50940, AT3G51000,
AT3G51057, AT3G51070, AT3G51075, AT3G51130, AT3G51140, AT3G51190, AT3G51290, AT3G51320, AT3G51370, AT3G51470, AT3G51620, AT3G51632, AT3G51670, AT3G51710, AT3G51720, AT3G51750, AT3G51870, AT3G51890, AT3G51950, AT3G52055, AT3G52250, AT3G52260, AT3G52285, AT3G52360, AT3G52440,
AT3G52460, AT3G52470, AT3G52480, AT3G52490, AT3G52500, AT3G52510, AT3G52520, AT3G52527, AT3G52580, AT3G52620, AT3G52700, AT3G52710, AT3G52740, AT3G52748, AT3G52800, AT3G52870, AT3G52900, AT3G52920, AT3G52990, AT3G53010, AT3G53170, AT3G53190, AT3G53490, AT3G53550, AT3G53560,
AT3G53690, AT3G53820, AT3G53890, AT3G53950, AT3G53990, AT3G54000, AT3G54040, AT3G54070, AT3G54080, AT3G54120, AT3G54160, AT3G54200, AT3G54270, AT3G54290, AT3G54390, AT3G54410, AT3G54440, AT3G54500, AT3G54550, AT3G54570, AT3G54630, AT3G54680, AT3G54740, AT3G54750, AT3G54760,
AT3G54780, AT3G54804, AT3G54830, AT3G54925, AT3G54940, AT3G55020, AT3G55080, AT3G55420, AT3G55430, AT3G55470, AT3G55566, AT3G55650, AT3G55670, AT3G55860, AT3G55890, AT3G55940, AT3G55960, AT3G56050, AT3G56230, AT3G56250, AT3G56275, AT3G56277, AT3G56370, AT3G56390, AT3G56408,
AT3G56410, AT3G56430, AT3G56480, AT3G56510, AT3G56520, AT3G56540, AT3G56570, AT3G56720, AT3G56760, AT3G56770, AT3G56810, AT3G56870, AT3G56880, AT3G56930, AT3G57010, AT3G57030, AT3G57120, AT3G57160, AT3G57200, AT3G57210, AT3G57250, AT3G57280, AT3G57310, AT3G57340, AT3G57400,
AT3G57450, AT3G57460, AT3G57470, AT3G57500, AT3G57590, AT3G57600, AT3G57680, AT3G57710, AT3G57785, AT3G57800, AT3G57880, AT3G57930, AT3G57950, AT3G57958, AT3G58000, AT3G58050, AT3G58060, AT3G58080, AT3G58180, AT3G58290, AT3G58320, AT3G58330, AT3G58420, AT3G58470, AT3G58560,
AT3G58610, AT3G58630, AT3G58660, AT3G58730, AT3G58760, AT3G58770, AT3G58800, AT3G58877, AT3G58880, AT3G58920, AT3G59040, AT3G59068, AT3G59070, AT3G59080, AT3G59110, AT3G59150, AT3G59210, AT3G59310, AT3G59320, AT3G59350, AT3G59370, AT3G59430, AT3G59440, AT3G59460, AT3G59570,
AT3G59580, AT3G59590, AT3G59610, AT3G59620, AT3G59660, AT3G59670, AT3G59680, AT3G59720, AT3G59740, AT3G59750, AT3G59765, AT3G59880, AT3G59926, AT3G60040, AT3G60080, AT3G60110, AT3G60150, AT3G60200, AT3G60210, AT3G60245, AT3G60260, AT3G60310, AT3G60320, AT3G60340, AT3G60380,
AT3G60450, AT3G60490, AT3G60510, AT3G60580, AT3G60690, AT3G60800, AT3G60910, AT3G60920, AT3G60935, AT3G60960, AT3G60965, AT3G60980, AT3G61160, AT3G61260, AT3G61270, AT3G61310, AT3G61330, AT3G61389, AT3G61410, AT3G61490, AT3G61610, AT3G61660, AT3G61670, AT3G61690, AT3G61700,
AT3G61790, AT3G61820, AT3G61898, AT3G61900, AT3G61920, AT3G61947, AT3G61950, AT3G61960, AT3G61962, AT3G62010, AT3G62040, AT3G62050, AT3G62060, AT3G62070, AT3G62080, AT3G62097, AT3G62120, AT3G62260, AT3G62270, AT3G62336, AT3G62380, AT3G62422, AT3G62455, AT3G62460, AT3G62529,
AT3G62560, AT3G62630, AT3G62790, AT3G62870, AT3G62900, AT3G62920, AT3G62930, AT3G62970, AT3G62988, AT3G63006, AT3G63020, AT3G63050, AT3G63070, AT3G63230, AT3G63233, AT3G63240, AT3G63320, AT3G63340, AT3G63360, AT3G63450, AT3G66654, AT4G00005, AT4G00130, AT4G00160, AT4G00250,
AT4G00270, AT4G00305, AT4G00420, AT4G00530, AT4G00840, AT4G00872, AT4G00880, AT4G00893, AT4G00910, AT4G00920, AT4G00940, AT4G00960, AT4G00975, AT4G01020, AT4G01090, AT4G01130, AT4G01180, AT4G01290, AT4G01455, AT4G01460, AT4G01516, AT4G01533, AT4G01575, AT4G01580, AT4G01590,
AT4G01650, AT4G01671, AT4G01780, AT4G01865, AT4G01895, AT4G01897, AT4G01960, AT4G01975, AT4G01985, AT4G02005, AT4G02055, AT4G02090, AT4G02100, AT4G02160, AT4G02170, AT4G02180, AT4G02200, AT4G02300, AT4G02325, AT4G02340, AT4G02370, AT4G02410, AT4G02425, AT4G02450, AT4G02480,
AT4G02482, AT4G02540, AT4G02610, AT4G02660, AT4G02690, AT4G02715, AT4G02733, AT4G02800, AT4G02860, AT4G02910, AT4G02930, AT4G02940, AT4G02950, AT4G03010, AT4G03030, AT4G03063, AT4G03113, AT4G03140, AT4G03200, AT4G03230, AT4G03260, AT4G03290, AT4G03364, AT4G03370, AT4G03376,
AT4G03420, AT4G03450, AT4G03460, AT4G03540, AT4G03565, AT4G03590, AT4G03635, AT4G03695, AT4G03700, AT4G03720, AT4G03810, AT4G03813, AT4G03816, AT4G03823, AT4G03824, AT4G03920, AT4G03923, AT4G03950, AT4G04000, AT4G04180, AT4G04200, AT4G04255, AT4G04260, AT4G04290, AT4G04315,
AT4G04320, AT4G04390, AT4G04408, AT4G04423, AT4G04460, AT4G04525, AT4G04580, AT4G04600, AT4G04601, AT4G04630, AT4G04632, AT4G04650, AT4G04655, AT4G04670, AT4G04680, AT4G04745, AT4G04750, AT4G04925, AT4G04953, AT4G04960, AT4G04972, AT4G05018, AT4G05030, AT4G05060, AT4G05160,
AT4G05170, AT4G05260, AT4G05265, AT4G05497, AT4G05510, AT4G05523, AT4G05550, AT4G05595, AT4G05616, AT4G05620, AT4G06474, AT4G06477, AT4G06489, AT4G06493, AT4G06508, AT4G06525, AT4G06529, AT4G06530, AT4G06533, AT4G06536, AT4G06537, AT4G06548, AT4G06553, AT4G06557, AT4G06595,
AT4G06612, AT4G06632, AT4G06636, AT4G06641, AT4G06646, AT4G06688, AT4G06700, AT4G06748, AT4G06750, AT4G06752, AT4G07031, AT4G07425, AT4G07430, AT4G07460, AT4G07515, AT4G07521, AT4G07524, AT4G07540, AT4G07583, AT4G07670, AT4G07675, AT4G07693, AT4G07696, AT4G07720, AT4G07760,
AT4G07770, AT4G07786, AT4G07790, AT4G07800, AT4G07825, AT4G07841, AT4G07850, AT4G07869, AT4G07890, AT4G07915, AT4G07932, AT4G07933, AT4G07940, AT4G07950, AT4G07967, AT4G07970, AT4G08025, AT4G08035, AT4G08039, AT4G08056, AT4G08071, AT4G08072, AT4G08076, AT4G08078, AT4G08090,
AT4G08091, AT4G08092, AT4G08134, AT4G08145, AT4G08151, AT4G08160, AT4G08170, AT4G08190, AT4G08230, AT4G08262, AT4G08275, AT4G08280, AT4G08310, AT4G08340, AT4G08347, AT4G08370, AT4G08395, AT4G08406, AT4G08410, AT4G08430, AT4G08450, AT4G08455, AT4G08460, AT4G08485, AT4G08490,
AT4G08530, AT4G08540, AT4G08550, AT4G08570, AT4G08593, AT4G08630, AT4G08640, AT4G08645, AT4G08650, AT4G08652, AT4G08660, AT4G08691, AT4G08692, AT4G08695, AT4G08750, AT4G08760, AT4G08790, AT4G08800, AT4G08820, AT4G08860, AT4G08868, AT4G08869, AT4G08875, AT4G08876, AT4G08910,
AT4G08967, AT4G08990, AT4G09040, AT4G09070, AT4G09090, AT4G09130, AT4G09160, AT4G09170, AT4G09300, AT4G09313, AT4G09340, AT4G09360, AT4G09432, AT4G09440, AT4G09462, AT4G09540, AT4G09580, AT4G09584, AT4G09587, AT4G09640, AT4G09644, AT4G09647, AT4G09660, AT4G09690, AT4G09700

Transcription factor: OBP3 (AT3G55370)
